HCC1428 BREAST
Homo sapiens, Enrichr library Cancer Cell Line Encyclopedia

Set type: genes highly expressed in a cancer cell line relative to other lines
Resource: https://portals.broadinstitute.org/ccle/home

Genes (209):
TMEM164, CDKN2A-AS1, H2BC8, AMZ1, SYT12, UBL3, KCNK12, CNNM4, IL19, CCDC6, TFF3, SYT5, CST9, GREB1, STH, SPMAP2, RBP2, FAM209A, ABHD12B, LOC100128098, DEGS2, TMEM229B, OR52A1, SFTPD, IL20,
EGR3, KRT32, PGM5, CDYL2, PHF2P1, PRLR, NPY1R, CDH10, LOC727924, CXCL14, ELF5, ZNF587, ZNF652, MAP6D1, ZNRF2, TMEM254, BMP15, VPS37C, DEPDC4, CYP2B7P, FAM110B, MUCL1, FRA10AC1, STXBP5L, PWWP3B,
GID8, C5orf58, RET, KCNJ14, SPDEF, LOC219347, LOC100287813, GRPR, LOC100507594, CPNE3, SCUBE2, ETNK2, SLC25A48, LOC100506497, TMPRSS13, KCNK5, CYP4B1, FAM13C, ARHGEF26, SIAH2, CCDC170, ARFGEF1, PLA2G2D, MAPKAPK2, RHOB,
RERG, RAB6A, TRIL, TRPS1, GATA4, PGLYRP2, PLEKHF1, TDRD1, H4C5, KRT37, PCDH19, CST9L, PRDM6, ESR1, CATSPERG, NKAIN1, MAPT, CACNA1D, NECAB1, H4C8, ZNF257, LOC100506409, SLC24A3, TSPAN9, SLC7A8,
ZBTB40, MAGEA8, SCYL2, GRIK1-AS2, THRSP, NDUFAF6, SMIM5, EPHA8, FRS2, GSTCD, DCPH1, HIPK3, C5AR2, ZBTB2, ZDHHC22, NXPH3, BLOC1S3, DIO1, RAPGEFL1, CLCA2, TFF1, CRY2, PGR, ZNF41, BLTP3B,
VTCN1, ARAF, FLJ39080, RUFY2, CYP4Z2P, INSYN1, MYRFL, CTAG2, FAM238C, LOC100652994, LOC100506327, ARHGAP36, OR4N4, DAGLA, NOS1AP, AR, EFNA3, TMEM64, PGM5-AS1, ABCC11, H2BC21, ABAT, EOLA2, ATP6V1B1, ZNF552,
PDCD4, DSCAM-AS1, SOWAHA, IFT122, LOC100507106, KCTD6, KLF8, VCF1, MPP3, MMP16, FOXD2, GRIP1, OSGIN2, RAD21-AS1, HSD17B1, EFHD1, FGFBP3, PPP4C, ELOVL2, SUSD2, FKBP4, MPP7, PPP1R3D, CASQ2, PARD6B,
IRX5, MPPED2, CES4A, HAL, HCAR1, GATA5, NCOA2, IGSF5, TFAP2C, LOC283887, TTC39A, LOC100507584, ABCC13, SPTSSB, NDP, FAM178B, LOC100507278, LOC100506730, ABCA12, NPNT, LGI1, LOC100129662, SLC1A2, SYCP2, PPM1J,
CACNG4, LOC100128292, WNT4, GSG1L, WNK1, ZNF385B, FAM9C, ITPK1, OTOR
